# HOXA10 (homeobox A10)

Organism: Homo sapiens
Source: GTRD 20.06
Method: at least one ChIP-seq meta-cluster of the factor in the promoter, -1000 to +100 bp from the transcription start site

Bound genes (297):
AC005696.1 AC008572.1 AC022509.4 AC083880.1 AC112220.2 AC137630.3 ACTN4 AGAP2-AS1 AL031432.3 AL033528.2 AL354707.1 ALG5 ANKIB1 ANXA2 AP005137.2 APC ARSK ASH2L ATF6B ATG16L2 ATP5IF1 BDNF-AS BLOC1S1 BORCS5 BRD8
C1orf226 CANX CAPZA2 CCDC107 CCDC146 CCNB1 CD27-AS1 CD55 CDK2AP2 CDK4 CENPK CENPP CHD2 CHEK1 CLASP1 CLCN6 CLUH COMMD9 COX7A2L CPD CS CSNK1G1 CTDNEP1 CYP51A1 CYP51A1-AS1
DCAF17 DDX46 DHDDS DMXL2 DRC10 DTX4 DYRK2 DZANK1 EARS2 EEF1G EIF4A2 ELL3 EML6 ENSG00000214439 ENSG00000215067 ENSG00000223478 ENSG00000224032 ENSG00000225760 ENSG00000229473 ENSG00000229582 ENSG00000243024 ENSG00000251279 ENSG00000257303 ENSG00000258017 ENSG00000258311
ENSG00000258404 ENSG00000259827 ENSG00000261886 ENSG00000262633 ENSG00000270177 ENSG00000272523 ENSG00000272772 ENSG00000278013 ENSG00000279048 ENSG00000279069 ENSG00000282988 ENTPD1-AS1 ERCC1 ERCC5 EXOSC8 FAM114A2 FAM161A FAU FBXO36 FGFR1OP2 GCDH GCN1 GFM2 GLYCTK GMNN
GNAL GOSR2 GPR19 GSS GTF2IRD1P1 H2AC25 H2AC7 H2BC26 H2BC7 H3C6 H4C12 H4C2 H4C4 HELB HELQ HEMK2 HNRNPC HSD17B6 HTD2 ICE1 IL1R2 ILF3 ILF3-DT IMP4 IMPDH2
INTS13 ITGA7 KANSL2 KDM3A KICS2 KIF16B KIF2C KRIT1 KRT8 LARS1 LENG9 LGR5 LIAT1 LIN7C LINC00513 LNPEP LOC105371430 LOC124900193 LOC124902629 LOH12CR2 LRP6 LUC7L2 MAP3K5 MCCC1 MCTP2
MED11 MED28 MED28-DT METTL8 MFAP3 MRNIP MRNIP-DT MRPL17 MRPL49 MRPS18C MRPS27 MT1X MTAP MTERF1 MTHFR MTHFS MUC13 NACA NASP NCBP2 NCBP2AS2 NOL8 NOP2 NPM3 NSA2
NUCKS1 OXA1L OXA1L-DT PARP2 PDCD6IP PDIA4 PET100 PJA2 PLK3 PLOD3 PLXDC1 PNPLA6 POC1A POC5 POLDIP3 POLR3F PPP1R11 PPP2CA PPP4R3B PPP4R3B-DT PPWD1 PRIM1 PRMT5 PRMT5-DT PSMB7
PSMG4 PTCD2 PURA RABIF RAD51 RAD51-AS1 RAD9B RBM22 RBM6 REXO2 RHOF RIF1 RMDN3 RN7SKP114 RN7SKP193 RNASEK RNASEK-C17orf49 RNF13 RNU4-2 RPL19 RPL26L1 RPL26L1-AS1 RPL4 RPL8 RPP14
RPPH1 RPS17 RSL24D1 RSRP1 SAE1 SCO2 SDR39U1 SEC11A SERAC1 SERTAD2 SF3A3 SFR1 SGO2 SIRT4 SKIC3 SLC12A9 SLC12A9-AS1 SLC25A42 SLC33A1 SLC39A11 SLC3A2 SNHG1 SNORA13 SNORD25 SNORD26
SNORD27 SPATA24 SRFBP1 SRSF1 SRSF5 SSBP1 STARD3 STAT6 TAPBPL TARS2 TIMM44 TM2D1 TMEM94 TNFSF9 TNPO3 TPCN1 TPI1P2 TRIP12 TRMT11 TSPAN1 TUBA1B TUBB2B TXN2 UBAP1 UBAP2
UBFD1 UNC45A USP53 USP8 UTP25 VEZF1 VMA22 VPS29 VPS50 WBP2 WDR36 WDR82 WEE2-AS1 XAB2 ZBED8L ZC3H6 ZDHHC12 ZNF212 ZNF487 ZNHIT1 ZSCAN2 ZWILCH
